Organism: Homo sapiens
Source: miEAA, miRWalk Diseases mature

microRNAs (4):
hsa-miR-1-3p hsa-miR-424-5p hsa-miR-92a-3p hsa-miR-320a-3p

microRNA set: Infarction
